Small nuclear RNAs
Homo sapiens, HGNC gene groups

Small nuclear ribonucleic acid (snRNA), also commonly referred to as U-RNA, is a class of small RNA molecules that are found within the splicing speckles and cajal bodies of the cell nucleus in eukaryotic cells. The length of an average snRNA is approximately 150 nucleotides. They are transcribed by either RNA polymerase II or RNA polymerase III, and studies have shown that their primary function is in the processing of pre- messenger RNA ( hnRNA ) in the nucleus. They have also been shown to aid in the regulation of transcription factors (7SK RNA) or RNA polymerase II (B2 RNA), and maintaining the telomeres.   References: PMID:32090359.

Identifier: HGNC group 849
Parent terms: subgroup of Non-coding RNAs
Child terms with annotated genes: Variant U1 small nuclear RNAs (RNVU1) (28)

Members (23):
RNU1-1 RNU1-2 RNU1-3 RNU1-4 RNU11 RNU12 RNU2-1 RNU2-2 RNU4-1 RNU4-2 RNU4ATAC RNU5A-1 RNU5B-1 RNU5D-1 RNU5E-1 RNU5F-1 RNU6-1 RNU6-2 RNU6-7 RNU6-8 RNU6-9 RNU6ATAC RNU7-1

Further genes annotated to more specific terms (28):
RNVU1-23, RNVU1-15, RNVU1-32, RNVU1-2, RNVU1-6, RNVU1-20, RNVU1-26, RNVU1-27, RNVU1-22, RNVU1-30, RNVU1-31, RNVU1-24, RNVU1-29, RNVU1-8, RNVU1-1, RNVU1-7, RNVU1-19, RNVU1-3, RNVU1-4, RNVU1-18, RNVU1-14, RNVU1-25, RNVU1-21, RNVU1-34, RNVU1-33,
RNVU1-28, RNVU1-2A, RNVU1-17
